mmp19
Homo sapiens, Harmonizome dataset GeneRIF Biological Term Annotations

matrix metallopeptidase 19. This gene encodes a member of a family of proteins that are involved in the breakdown of extracellular matrix in normal physiological processes, such as embryonic development, reproduction, and tissue remodeling, as well as in disease processes, such as arthritis and metastasis. The encoded protein is secreted as an inactive proprotein, which is activated upon cleavage by extracellular proteases. Alternative splicing results in multiple transcript variants for this gene. [provided by RefSeq, Jan 2013] (NCBI Entrez Gene Database, 4327)

Set type: biological term
Association: gene-biological term associations from literature-supported statements describing functions of genes
Measurement: association by literature curation

Genes (8):
- ASNS (asparagine synthetase (glutamine-hydrolyzing))
- MMP1 (matrix metallopeptidase 1)
- MMP11 (matrix metallopeptidase 11)
- MMP14 (matrix metallopeptidase 14)
- MMP15 (matrix metallopeptidase 15)
- MMP19 (matrix metallopeptidase 19)
- PLG (plasminogen)
- PTGS2 (prostaglandin-endoperoxide synthase 2)
